# SIPA1

Organism: Homo sapiens
Source: Harmonizome dataset Pathway Commons Protein-Protein Interactions
Set type: interacting protein
Association: protein-protein associations from low-throughput or high-throughput protein-protein interaction data
Measurement: association by data aggregation

signal-induced proliferation-associated 1. The product of this gene is a mitogen induced GTPase activating protein (GAP). It exhibits a specific GAP activity for Ras-related regulatory proteins Rap1 and Rap2, but not for Ran or other small GTPases. This protein may also hamper mitogen-induced cell cycle progression when abnormally or prematurely expressed. It is localized to the perinuclear region. Two alternatively spliced variants encoding the same isoform have been characterized to date. [provided by RefSeq, Jul 2008] (NCBI Entrez Gene Database, 6494)

Genes (402):
AARS1, ABCF1, ACACA, ACLY, ACOT13, ACTBL2, ACTN4, ACTR3, AFDN, AHNAK, AIMP2, AKR1C1, ALDH1B1, ALDOA, ALYREF, ANP32B, ANXA1, ANXA2, AP2A1, AP2A2, AP2B1, AP2M1, APOBEC3C, AQP2, ARF6,
ARHGEF1, ARL2, ARPC3, ARPC4, ATP5F1A, ATP5F1B, ATP5F1C, ATP6V1B2, BAG2, BAG6, BMP2K, BRD4, BROX, BZW2, C1QBP, CACYBP, CAND1, CAP1, CAPZA1, CAPZB, CBX3, CCT2, CCT4, CCT5, CDKN1A,
CELF2, CFL1, CKAP5, CLIC2, CLIC5, CLNS1A, CLTB, CLTC, CNN2, CNOT1, COMT, COP1, COPB1, COPE, CORO1B, CORO1C, CPNE1, CPSF6, CPSF7, CSNK2A1, CSNK2B, DAB2, DDX1, DDX18, DDX47,
DDX6, DHX15, DHX30, DIAPH1, DIMT1, DLD, DNAJB1, DVL1, ECPAS, EEF1B2, EEF2, EFTUD2, EIF2S3, EIF3B, EIF3F, EIF3K, EIF4A1, EIF4H, EIF5, EIF5B, ELAVL1, EMG1, ENO1, EPB41, EPN1,
EPS15, ERLIN2, ESYT1, ESYT2, FARSB, FAU, FDFT1, FEN1, FERMT3, FLNA, FLNB, FLOT1, FLOT2, FMNL1, FN1, FSCN1, FUS, G6PD, GALE, GAR1, GART, GDI2, GLRX3, GLUD1, GMPS,
GNAI3, GSTK1, GSTO1, GTPBP4, H1-5, H2AC1, H2AZ2, H2BC11, H2BC12L, HADHA, HDAC1, HMGA1, HMGB1, HMGB2, HNRNPDL, HNRNPF, HNRNPH2, HNRNPK, HSPA1B, HSPA5, HSPG2, IDI1, IGF2BP3, IGF2R, ILF3,
ILK, IMPDH2, IPO4, IPO5, IQGAP1, ITGA4, ITGA5, ITGAV, ITGB1, KANK2, KARS1, KIDINS220, KPNA2, KPNB1, KRT1, KRT10, KRT18, KRT2, KRT31, KRT5, LASP1, LCP1, LDHA, LDHB, LGALS1,
LRBA, LRRC59, LSM12, MACF1, MAP4, MAPRE1, MCM2, MCM3, MCM6, MDH2, MDN1, MPP1, MRPL13, MRPS23, MRPS28, MRPS34, MRPS6, MRTO4, MSN, MYH10, MYH9, MYL12B, MYL4, MYL6, NAA15,
NACA, NAPA, NAPG, NARS1, NAT10, NCBP1, NDUFA2, NDUFA5, NDUFA9, NDUFS3, NDUFV2, NECAP2, NHP2, NOP58, NPM1, NUCLEOLIN, NUP155, NUP205, NUP210, OLA1, PA2G4, PAFAH1B2, PAICS, PCNA, PDAP1,
PDCD10, PDCD5, PDHB, PDIA6, PDLIM5, PELP1, PFKL, PFKP, PGAM5, PGK1, PHB1, PHGDH, PI4KA, PICALM, PKM, POLR1C, POLR2C, PPID, PPP1CA, PPP2CA, PPP2R1A, PRDX3, PRDX6, PRKCB, PRMT1,
PRMT5, PRPF19, PRPF4, PRPS2, PSMA2, PSMA5, PSMA6, PSMB1, PSMB2, PSMB3, PSMB5, PSMC6, PSMD11, PSMD13, PSMG1, PSMG2, PTGES3, PUF60, QARS, QKI, RAB10, RAB11B, RAB35, RAB5C, RAB7A,
RAC1, RAE1, RALY, RAP1A, RAP1B, RAP2B, RBBP4, RBM12, RCC1, RCC2, RNH1, RPA1, RPA2, RPL10A, RPL12, RPL13A, RPL14, RPL15, RPL21, RPL23A, RPL24, RPL27A, RPL28, RPL29, RPL31,
RPL35, RPL36, RPL4, RPL5, RPL6, RPL7, RPL8, RPLP2, RPN1, RPS10, RPS15, RPS16, RPS23, RPS24, RPS25, RPS26, RPS7, RSU1, RTCB, RTRAF, RUVBL2, SAR1A, SCRIB, SEC22B, SEC23B,
SEC24C, SEC61B, SEPTIN2, SEPTIN9, SET, SF1, SF3A3, SF3B1, SLC25A1, SLC3A2, SMAP2, SMCHD1, SNAP23, SND1, SNRNP70, SNRPA, SNRPB, SNRPD3, SNRPE, SNU13, SPTBN1, SRI, SRP14, SRSF1, SRSF3,
SRSF9, SSB, SSBP1, ST13, STIP1, STOM, STON2, STX4, STXBP3, SUB1, SUPT5H, SYNCRIP, TARS1, TFAM, TFRC, TGM2, TK1, TKT, TLN1, TPM3, TPR, TRAP1, TTC9C, TTLL12, TUBB4B,
TUBB6, U2AF1, UBE2L3, UBE2M, UBE2N, USP15, USP39, VAPA, VASP, VCL, VPS26A, VPS28, VPS35, XPO1, XRCC5, XRCC6, YBX1, YES1, YTHDF2, YWHAB, YWHAE, YWHAG, YWHAH, YWHAQ, YWHAZ,
ZW10, ZYX

Link: http://www.ncbi.nlm.nih.gov/gene/6494
